Organism: Nakaseomyces glabratus CBS 138
Source: Gene Ontology annotations
Aspect: biological process
Evidence codes: IMP mutant phenotype

Genes annotated directly (2):
- IPI1 (Ipi1p): acts upstream of or within, IMP PMID:39863615
- PDR13: acts upstream of or within, IMP PMID:39863615

Further genes annotated to more specific terms (10):
- SNQ2 (pleiotropic drug resistance family ABC transporter)
- FLR2 (MFS transporter)
- PDH1 (putative 2-methylcitrate dehydratase)
- TPO4 (Tpo4p)
- CDR1 (pleiotropic drug resistance family ABC transporter)
- QDR2 (cation transporter)
- CAGL0J00495g
- FLR1 (MFS transporter)
- AQR1 (Aqr1p)
- CAGL0M01078g

GO term: xenobiotic export from cell
The directed movement of a xenobiotic from a cell, into the extracellular region. A xenobiotic is a compound foreign to the organism exposed to it. It may be synthesized by another organism (like ampicilin) or it can be a synthetic chemical.
Identifier: GO:0046618
Parent terms: is a xenobiotic transport; is a transmembrane transport; is a export from cell
Child terms with annotated genes: xenobiotic detoxification by transmembrane export across the plasma membrane (10)
